Organism: Homo sapiens
Source: ChEA3 tissue library, colon
Content: genes co-expressed with the factor in samples of this tissue

Co-expressed genes (300):
PLCL1, SVIL2P, LIPI, PCDHB9, OSBPL9P1, KB-67B5.12, RP11-686D22.7, AL590762.11, RP11-1217F2.1, ACSM6, RP11-724O16.1, ZHX3, AFF3, SYNE3, CTD-2265D6.2, PAIP1P1, SLC2A3P2, XXBAC-B562F10.12, ZNF354C, RP11-47G11.2, DGKG, SHC3, RP11-65E22.2, OTUD6A, RP11-392A14.9,
PCGF7P, UBE2MP1, MRPS21P1, RP11-126O22.10, MTCO1P55, RCC2P4, RP11-885L14.1, TPTE2P6, RP11-710M11.1, MTND2P33, RP11-477G18.2, RPSAP16, WI2-89927D4.1, AC010646.3, SETMAR, PHB1P15, TRPC1, MCHR1, SHLD2P3, RP11-530N7.2, RP11-490H24.5, GABRR2, RP11-346M5.1, AMYP1, RP11-154D3.1,
KCNK12, RP4-657E11.10, PDGFRL, NCAM2, SPDYA, RP1-37M3.8, COL21A1, AC007229.3, DNAH5, GPR151, HNRNPA1P4, AKT3, RPL13, NPIPP1, SPATA6, NLGN1, RUNX1T1, RP11-52B19.10, NOVA1, KRT18P25, PCDHGB3, ACADL, PABPC5, RP11-305B6.1, WASHC2EP,
PCDHA10, FAM110B, CACNA2D1, SERPINB10, FGF10, NIPAL4, RBMS1P1, MMP16, LRRC10, TMEM150C, HYCC1, MTND1P10, FHOD3, AKR1B10P2, FAM120C, HS6ST3, TMEM179, OLA1P2, KLRG1, SUDS3P1, RP4-575N6.2, SUMO2P1, USP44, GPRASP3, CNTLN,
RP11-382A20.3, KIAA1755, RBM24, EPHB1, HNRNPA3P7, ABCA9, ZNF177, GPR37L1, AJAP1, MYEF2, NPAP1, PRKG1, RP11-797H7.1, RBM20, HLA-U, FLG, ZNF529, ZNF781, NEGR1, MID2, AC136289.1, WDR17, C22orf23, SLC16A7, PEG3,
RP11-321N4.5, CD300LG, MICU3, ZNF404, ZDBF2, AC073052.1, COMP, RIMKLB, AC129492.1, LRRFIP1P1, SPART, SOX5, FOXN3, TNFSF13B, OGFRL1, TIMP4, ENPP7P8, RP11-206F17.2, SLC22A20P, PPP1R27, LRP1B, XXBAC-BPG32J3.22, RBMS3, NOX4, RGPD8,
TMEM121, ADRA1A, TM2D1, Z97634.3, HSPD1P2, ENSAP2, ZNF329, SV2A, PARVB, DCAF13P3, DNM1P51, EXTL1, PCDHB13, DGKB, EFCAB10, KRT8P26, MPP4, SIGLEC8, MDFIC, TRGV2, PRG4, ZEB1, ZNF350, LGALS17A, ZNF835,
CEP41, PMS2P5, BCLAF3, FIGN, EVC2, CDK5R2, KCNIP3, ZNF134, IDSP1, LRRC10B, XXBAC-B562F10.11, RP11-58E21.1, RP11-474L11.5, PLAG1, DPP6, ZNF284, MAGI2, SCHIP1, TMEM132C, DZIP1L, SHE, MTURN, CALCB, KCTD16, RP11-536C10.12,
CFL2, IPO7P2, FZD4, SLIT2, RP11-108M9.5, AC092933.4, SNAPC1, PYGO1, SPECC1L-ADORA2A, CRB1, KIAA2012, FGF14, OLAH, TSKS, GRM5, ABCA6, SRGAP2D, TTC28, IPO5P1, ZNF649, AAK1, FOXJ2, RP11-386I23.1, ZNF681, AR,
C22orf39, FILIP1, LAMA2, ATP8B2, DCLK1, TENM2, FOXL2NB, SERTAD4BP, LRP12, SAMD4A, PDE10A, EMC3-AS1, TTBK2, ZNF559, ZNF418, OMD, RNASE2, RP11-680G24.4, RP11-111F16.2, HSPA8P18, AGTR1, VMAC, LRRN3, SNX19P2, CRISPLD1,
LIX1, PCDHGA7, PDZD2, RP11-288K12.1, RAB9B, STX2, DCHS2, RP11-705C15.2, SEMA3A, SRGAP2C, CC2D2A, RP11-454P7.3, PPP2R2B, ZNF583, ZNF532, NBEA, LRRC37BP1, CARNS1, ZNF571, CPT1C, RP11-74M13.4, SYT16, RHD, RP11-188C12.2, ADIPOQ,
CCDC88A, GOLGA6L17P, TCTN2, FBXL13, TMC3, HEATR4, DNM1P47, RP11-565P22.6, BTC, INSL6, HNRNPA1P43, ZNF610, RASSF8, FGF8, EFCAB12, MPDZ, ITPR1, FAM221B, H3C9P, ZNF385D, DSTYK, FAM13B, PRICKLE2, PRDM2, MYCBPAP

Transcription factor: ZNF569 (zinc finger protein 569)
